Compound: ISOPROPYL 4-HYDROXYBENZOATE
Species: Homo sapiens
Database: Probes & Drugs

Targets (6):
- CA1 (carbonic anhydrase 1): biochemical pActivity 5.14
- CA12 (carbonic anhydrase 12): biochemical pActivity 5.07
- CA14 (carbonic anhydrase 14): biochemical pActivity 6.09
- CA2 (carbonic anhydrase 2): biochemical pActivity 5.36
- CA7 (carbonic anhydrase 7): biochemical pActivity 6.03
- CA9 (carbonic anhydrase 9): biochemical pActivity 5.13
